Relations of Homo sapiens CENPJ in curated interaction databases, through Pathway Commons

CENPJ interacts with AAR2 (IntAct/BioGRID) [PMID 26638075]; ABCE1 (IntAct/BioGRID) [PMID 26638075]; ABLIM1 (IntAct/BioGRID) [PMID 26638075]; ADSL (IntAct/BioGRID) [PMID 26638075]; ALMS1 (IntAct/BioGRID) [PMID 24613305, 26638075]; AMOT (BioGRID) [PMID 34079125]; ANAPC2 (BioGRID) [PMID 34079125]; AP3B1 (IntAct/BioGRID) [PMID 26638075]; AP3D1 (IntAct/BioGRID) [PMID 26638075]; ARMT1 (IntAct/BioGRID) [PMID 26638075]; ATN1 (IntAct/BioGRID/HPRD) [PMID 16713569]; ATXN10 (IntAct/BioGRID) [PMID 26638075]; BAIAP2L1 (IntAct/BioGRID) [PMID 26638075]; BCCIP (IntAct/BioGRID) [PMID 32296183]; BTF3 (IntAct/BioGRID) [PMID 26638075]; C2CD3 (BioGRID) [PMID 24613305]; CALM1 (BioGRID) [PMID 26638075]; CALM2 (IntAct/BioGRID) [PMID 26638075]; CALM3 (BioGRID) [PMID 26638075]; CAMSAP1 (IntAct/BioGRID) [PMID 26638075]; CAMSAP2 (IntAct/BioGRID) [PMID 26638075]; CCDC138 (IntAct/BioGRID) [PMID 26638075]; CCDC85C (IntAct/BioGRID) [PMID 26638075]; CCP110 (IntAct/BioGRID) [PMID 20531387, 24613305, 26496610, 26638075]; CDC7 (BioGRID) [PMID 24613305].
CENPJ interacts with CENPH (IntAct/BioGRID) [PMID 26638075]; CEP120 (IntAct/BioGRID) [PMID 24613305, 26638075]; CEP131 (IntAct/BioGRID) [PMID 24613305, 26496610, 26638075]; CEP135 (IntAct/BioGRID) [PMID 20531387, 23511974, 34079125]; CEP152 (IntAct/DIP/BioGRID) [PMID 20852615, 24613305, 30530478]; CEP170 (IntAct/BioGRID) [PMID 26638075]; CEP192 (IntAct/BioGRID) [PMID 24613305, 26638075]; CEP55 (BioGRID) [PMID 24613305]; CEP76 (IntAct/BioGRID) [PMID 26638075]; CEP85 (IntAct/BioGRID) [PMID 24613305, 26638075]; CEP97 (IntAct/BioGRID) [PMID 24613305, 26638075]; CIC (IntAct/BioGRID/HPRD) [PMID 16713569]; CKAP2 (BioGRID) [PMID 24613305]; CKB (IntAct/BioGRID) [PMID 26638075]; CLASP1 (IntAct/BioGRID) [PMID 24613305, 26496610, 26638075, 35271311]; CLASP2 (IntAct/BioGRID) [PMID 26496610, 35271311]; CLTA (BioGRID) [PMID 35271311]; CNOT1 (IntAct/BioGRID) [PMID 26638075]; CNOT10 (IntAct/BioGRID) [PMID 26638075]; COMMD4 (IntAct/BioGRID) [PMID 26638075]; COPS3 (IntAct/BioGRID) [PMID 26638075]; CREBBP (BioGRID/HPRD) [PMID 15687488]; CRTC3 (IntAct/BioGRID) [PMID 26496610, 26638075]; CSPP1 (IntAct/BioGRID) [PMID 26638075]; DCP1B (IntAct/BioGRID) [PMID 26638075].
CENPJ interacts with DCTN1 (BioGRID) [PMID 34079125]; DDX54 (IntAct/BioGRID) [PMID 26638075]; DPPA3 (BioGRID) [PMID 33961781]; DUSP16 (BioGRID) [PMID 33961781]; DVL3 (IntAct/BioGRID) [PMID 26638075]; DYNLRB1 (IntAct/BioGRID) [PMID 26496610]; EGLN3 (IntAct/BioGRID) [PMID 26972000]; ENO2 (IntAct/BioGRID) [PMID 26638075]; ENTR1 (IntAct/BioGRID) [PMID 26638075]; EPB41 (BioGRID/HPRD) [PMID 11003675]; EZH2 (BioGRID) [PMID 27634302]; FBXO22 (IntAct/BioGRID) [PMID 26638075]; FBXO7 (BioGRID) [PMID 27503909]; FERMT2 (IntAct/BioGRID) [PMID 26638075]; GEMIN5 (IntAct/BioGRID) [PMID 26496610]; GFI1B (IntAct/BioGRID/HPRD) [PMID 16713569]; GPATCH1 (IntAct/BioGRID) [PMID 26638075]; GPX1 (IntAct/BioGRID) [PMID 26638075]; HAUS1 (IntAct/BioGRID) [PMID 26638075]; HAUS3 (IntAct/BioGRID) [PMID 26638075]; HAUS6 (IntAct/BioGRID) [PMID 26638075]; HAUS7 (IntAct/BioGRID) [PMID 26638075]; HAUS8 (IntAct/BioGRID) [PMID 26638075]; HDAC6 (BioGRID) [PMID 23703321]; HOOK2 (IntAct) [PMID 34882091].
CENPJ interacts with IBSP (BioGRID) [PMID 33961781]; IBTK (IntAct/BioGRID) [PMID 26638075]; IPO9 (IntAct/BioGRID) [PMID 26638075]; IQSEC1 (BioGRID) [PMID 24613305]; KIAA0586 (BioGRID) [PMID 24613305]; KIAA0753 (IntAct/BioGRID) [PMID 26638075]; KIAA1671 (BioGRID) [PMID 24613305]; KIF14 (IntAct/BioGRID) [PMID 24613305, 26638075]; KIF7 (BioGRID) [PMID 24613305]; KLC2 (IntAct/BioGRID) [PMID 26496610]; KRT8 (BioGRID) [PMID 34079125]; LAG3 (HPRD) [PMID 11592063]; LATS1 (BioGRID) [PMID 34079125]; LATS2 (BioGRID) [PMID 24255178]; LRRC49 (IntAct/BioGRID) [PMID 26638075]; LYST (BioGRID) [PMID 11984006]; LZTS2 (BioGRID) [PMID 24613305, 29395067]; MAP1LC3B (IntAct) [PMID 20562859]; MAPRE2 (IntAct/BioGRID) [PMID 26638075]; MAPRE3 (BioGRID) [PMID 34079125]; MB21D2 (IntAct/BioGRID) [PMID 26638075]; MIB1 (BioGRID) [PMID 24613305]; MLLT10 (IntAct/BioGRID) [PMID 26638075]; MOB4 (IntAct/BioGRID) [PMID 26638075]; MOV10 (BioGRID) [PMID 22658674].
CENPJ interacts with MPHOSPH9 (IntAct/BioGRID) [PMID 26638075]; MPRIP (IntAct/BioGRID) [PMID 30021884]; MRPL12 (IntAct/BioGRID) [PMID 28514442, 33961781]; MTDH (BioGRID) [PMID 22199357]; NAA10 (IntAct/BioGRID) [PMID 26638075]; NAB1 (IntAct/BioGRID) [PMID 26496610]; NABP2 (IntAct/BioGRID) [PMID 26496610]; NDC80 (BioGRID) [PMID 34079125]; NEDD1 (IntAct/BioGRID) [PMID 24613305, 26638075]; NIN (BioGRID) [PMID 28718761]; NINL (IntAct/BioGRID) [PMID 26638075, 28718761]; NR3C1 (BioGRID) [PMID 31182584]; NXF1 (BioGRID) [PMID 22658674]; OFD1 (IntAct/BioGRID) [PMID 26638075]; PALLD (IntAct/BioGRID) [PMID 26638075]; PCM1 (IntAct/BioGRID) [PMID 26496610, 26638075, 34079125]; PCNT (BioGRID) [PMID 24613305, 34079125]; PFDN4 (IntAct/BioGRID) [PMID 26638075]; PHLDB3 (IntAct/BioGRID) [PMID 26496610]; PKN2 (IntAct/BioGRID) [PMID 26638075]; PLEKHO2 (IntAct/BioGRID) [PMID 26186194, 28514442, 33961781]; PLK1 (IntAct/BioGRID) [PMID 24613305, 26638075]; PLK2 (IntAct) [PMID 20531387]; PLK4 (IntAct/BioGRID) [PMID 20531387, 27872092]; PPHLN1 (IntAct/BioGRID) [PMID 26496610].
CENPJ interacts with PRR3 (IntAct/BioGRID) [PMID 26496610]; PSMC4 (IntAct/BioGRID) [PMID 26638075]; PTPN12 (IntAct/BioGRID) [PMID 26638075]; RAB18 (IntAct/BioGRID) [PMID 26638075]; RABL6 (IntAct/BioGRID) [PMID 26638075]; RELA (IntAct/BioGRID) [PMID 15687488, 26638075]; RET (BioGRID) [PMID 26496610, 26638075, 34079125]; RFC5 (IntAct/BioGRID) [PMID 26638075]; RIMOC1 (IntAct/BioGRID) [PMID 26638075]; RIOK2 (IntAct/BioGRID) [PMID 26638075]; SASS6 (IntAct/BioGRID) [PMID 22020124, 23511974, 26638075, 34079125]; SEC16A (IntAct/BioGRID) [PMID 26638075]; SEC23A (IntAct/BioGRID) [PMID 26638075]; SEC23B (IntAct/BioGRID) [PMID 26638075]; SEC24B (IntAct/BioGRID) [PMID 26638075]; SH3RF2 (IntAct/BioGRID) [PMID 28514442]; SHANK3 (IntAct/BioGRID) [PMID 21653829]; SLMAP (IntAct/BioGRID) [PMID 24255178]; SMG7 (IntAct/BioGRID) [PMID 26638075]; SNX27 (IntAct/BioGRID) [PMID 26638075, 34315543]; SPICE1 (IntAct/BioGRID) [PMID 26638075]; SSX2IP (IntAct/BioGRID) [PMID 26638075]; STAT5A (HPRD) [PMID 12198240]; STAT5B (HPRD) [PMID 12198240]; STIL (IntAct/DIP/BioGRID) [PMID 22020124, 24076405, 24613305, 26638075, 34079125].
CENPJ interacts with SYNE3 (BioGRID) [PMID 34079125]; TCHP (IntAct/BioGRID) [PMID 26638075]; TJP2 (BioGRID) [PMID 34079125]; TMOD1 (BioGRID) [PMID 34079125]; TNIK (IntAct) [PMID 31413325]; TNIP1 (IntAct/BioGRID) [PMID 26638075]; TNKS (IntAct) [PMID 22699936]; TNRC6A (IntAct/BioGRID) [PMID 26638075]; TNRC6B (IntAct/BioGRID) [PMID 26638075, 29395067]; TP53 (BioGRID) [PMID 32807901]; TP53BP2 (IntAct/BioGRID) [PMID 26638075]; TPGS1 (IntAct/BioGRID) [PMID 26638075]; TRIO (IntAct/BioGRID) [PMID 26638075]; TTK (IntAct/BioGRID) [PMID 24613305, 26638075]; TUBA1A (IntAct/BioGRID) [PMID 27291054, 29568061]; TUBA1B (BioGRID) [PMID 30530478, 35271311]; TUBB3 (IntAct/BioGRID) [PMID 27291054, 28514442, 33961781]; TUBB4B (BioGRID) [PMID 35271311]; TUBB8 (BioGRID) [PMID 33961781]; TUBG1 (BioGRID/HPRD) [PMID 11003675, 30530478]; UNC45A (IntAct/BioGRID) [PMID 26638075]; VCPIP1 (IntAct/BioGRID) [PMID 26638075]; VIRMA (BioGRID) [PMID 29507755]; WASHC2A (IntAct/BioGRID) [PMID 26638075]; WNK1 (IntAct) [PMID 20936779].
CENPJ interacts with WRAP73 (IntAct/BioGRID) [PMID 26638075]; XRN1 (IntAct/BioGRID) [PMID 26638075]; YWHAB (IntAct/BioGRID) [PMID 26496610, 35271311]; YWHAE (IntAct/BioGRID) [PMID 26638075, 35271311]; YWHAG (IntAct/BioGRID/HPRD) [PMID 16516142, 20936779, 26638075, 35271311]; YWHAH (IntAct/BioGRID) [PMID 26496610, 26638075, 28514442, 33961781]; YWHAZ (BioGRID/HPRD) [PMID 16516142, 20936779, 35271311].
CENPJ is in a complex with SASS6 (IntAct) [PMID 14681455, 24052813]; STIL (IntAct) [PMID 14681455, 24052813].